# ptenakt

Organism: Homo sapiens
Source: Harmonizome dataset GeneRIF Biological Term Annotations
Set type: biological term
Association: gene-biological term associations from literature-supported statements describing functions of genes
Measurement: association by literature curation

Genes (21):
- MMP3 (matrix metallopeptidase 3)
- MIR26B (microRNA 26b)
- TSPYL5 (TSPY like 5)
- PREX2 (phosphatidylinositol-3,4,5-trisphosphate dependent Rac exchange factor 2)
- NDFIP2 (Nedd4 family interacting protein 2)
- AKT1 (AKT serine/threonine kinase 1)
- PTEN (phosphatase and tensin homolog)
- MIR128-1 (microRNA 128-1)
- MIR338 (microRNA 338)
- CDKN1A (cyclin dependent kinase inhibitor 1A)
- MIR214 (microRNA 214)
- CXCR1 (C-X-C motif chemokine receptor 1)
- BIRC5 (baculoviral IAP repeat containing 5)
- CXCL8 (C-X-C motif chemokine ligand 8)
- NDFIP1 (Nedd4 family interacting protein 1)
- TWIST1 (twist family bHLH transcription factor 1)
- GATA2 (GATA binding protein 2)
- MMP1 (matrix metallopeptidase 1)
- MIR199A2 (microRNA 199a-2)
- MIR21 (microRNA 21)
- BCL2 (BCL2 apoptosis regulator)
